Transcription factor: SPI1 (Spi-1 proto-oncogene) (part 2 of 5)
Species: Homo sapiens
Database: TFLink, small- and large-scale evidence

Targets, continued:
KBTBD6, HGD, PTAFR, ZBTB7A, FGF10, CYP39A1, TMEM202, IL6ST, TAF9, NALCN, A2M, CLPP, IGLV3-21, SGMS2, ARHGEF37, LSG1, BLACE, AKTIP, NIP7, TMEM14A, DENND2D, RAB7B, INPP5J, ZDHHC5, PLEKHN1,
MRPL12, IAH1, GALNT15, INPPL1, HSF1, GNPNAT1, ANKRD44, ERO1B, B4GALNT1, FEM1B, SRPK1, KCNC1, DIPK1A, TRIM46, HOXA9, TMEM119, CPSF7, PON2, MYO1F, PANK3, BNIP5, FRAT1, ALPK1, SLC23A1, ORC6,
IGLV2-11, UVSSA, TK1, OR4K15, PLSCR4, TAF10, OGDHL, SNRNP200, RSU1, HSPG2, BLOC1S1, EIF4E, CRISP1, PPIA, INSR, C17orf67, DENND5B, EPS8, MOSPD1, LDAF1, PAF1, SAP30BP, MKI67, TMCC3, BEGAIN,
MRPL52, SLCO1C1, FYCO1, MYO3A, PLA2G15, AK3, NEXN, PDE4C, OGFRL1, NCAPH2, SPMIP8, SHTN1, C15orf61, ITPKC, ZNF26, DBNDD1, BRD3OS, FRMPD1, STK17B, DUSP10, ADGRB1, METRNL, H2AC18, IL18R1, CFAP57,
PAX2, ATP13A3, GABRR2, POC5, INKA2, DCBLD1, ROS1, GIGYF2, DEAF1, AKR7A2, NEDD9, NEU2, HAUS8, ISL2, AIMP1, PDZK1IP1, SMIM32, FKTN, SHC1, RAP2A, ABAT, SYNJ2BP, IL11RA, VWA8, EMB,
TNFSF15, MVK, GJA8, MLLT3, CHI3L1, LRRC3, CBX1, S100PBP, IL12B, PRPF19, PPP2R2D, ENY2, AGTR1, SCN4B, CPSF2, STK25, NDUFA8, CA1, MVB12B, TMEM242, SKIDA1, PNO1, PLXNB3, CLPX, DALRD3,
PPP1R12C, SMO, THOC6, TMEM120A, ULBP3, PALM2AKAP2, POLR3B, MDP1, LYPD6B, ERCC1, ZNF84, ITCH, ADRB3, PRR11, GPX1, ANAPC5, C1orf74, MEGF10, FAM163B, ZFP64, ADCY2, TRAPPC5, AGBL4, RPS4Y1, NPM3,
NUP93, ADAMTSL1, ZNF627, RPP14, SLC22A11, ELOVL1, HNRNPA0, SIK3, SARS1, POLL, EPHX2, DENR, MIDN, OTOP2, ESCO2, SMIM10L1, EIF3I, TRIM61, CR2, LMNB1, RBP1, LY6K, DCPH1, CLCN5, UST,
NUDCD2, AGO3, TCEAL1, POLE4, HMGN1, DRC3, PAK1IP1, BEX2, TMUB2, TNS3, ANKRD49, CYLD, GLTP, CCL22, FAM50A, GRK7, RPS11, OTOP1, MB, MTMR9, APRT, FOXO4, KLK15, LASP1, PAPOLA,
KBTBD3, MTFR2, LYPLAL1, HAPLN1, AOC3, PLA2G4B, GPHRA, PLIN3, LYSET, FPR2, ARL16, ANKHD1-EIF4EBP3, TEX54, MREG, ATXN7, MAP2K3, SPMAP2L, ZFR, KRT4, PIGW, PDIA4, RPL31, TMBIM6, MED13, RALGAPA2,
CST9, BIVM, MAPRE2, SCML4, TIPRL, GP6, MUSK, FCGR1BP, BAP1, MIA3, LCP1, SHANK1, TCTN2, CDX1, S1PR1, TRAV38-2DV8, DLGAP2, KDM4B, KIF13A, MOB1B, QTMAN, MGA, RSPO3, SIGLEC10, ABHD2,
SYVN1, ERI1, PHOX2B, UNC119, PLXNA4, TRAT1, SLC8A3, TOPBP1, ZC3H12A, COPG2, ATG9A, ARHGEF10, MARK2, LRRC14, UBA1, AMER1, H2AP, KIR3DX1, NAAA, GDA, MATN4, ACAD10, ABCG1, CLHC1, INSIG1,
TPPP3, TMEM65, RNASEH2B, SHF, OTUD6B, ZC2HC1A, ETV3L, MS4A14, AP1M2, SDS, PMM1, STRN3, SESN3, AP2M1, RPL8, DPH5, NAPEPLD, DSCR8, RCAN3, SYNJ1, G2E3, DOK3, LRRC28, UBE2B, CLK1,
SLC25A5, SEMA5B, CFAP52, DGKQ, NHSL1, SDCBP2, FJX1, TIFA, RBM43, ZMYND15, SYCE3, RAN, RGS2, SGTB, C16orf54, ENOX2, GPX3, AAK1, TGFA, DENND2B, ACTL8, ATP5F1C, TRNP1, CBR1, NLRP12,
FHL5, INPP5F, EFNA4, ZSCAN26, MIS12, ISG20, PARVB, CLCN6, ST18, OSBPL7, NOMO3, TSPAN33, TRAJ12, CD300H, ALG8, AAR2, ZNF789, TGM6, MUS81, MTMR12, IGSF6, SPAG4, AP2B1, RFFL, LCA5L,
GARRE1, RPS10, TTC7B, SLFN14, KLHL22, PAN2, BMX, JTB, FAM131A, ZBTB34, FGD4, POLR2K, HSD17B14, PDHA1, ANXA7, VSTM1, IL4R, SAYSD1, CTU1, OMA1, UTP11, AFAP1, RPL10L, MSANTD1, LRRC66,
DMPK, NPL, GFUS, STARD6, ZNF517, SLC25A15, UBA7, TPST2, KCNH2, IRF9, CALHM2, TOMM70, TSC2, NPFFR1, CCSER2, CFAP44, YBX1, CDK11B, ARPC3, HK1, ABCD1, WASF1, CDKN2AIP, SPG21, RPS25,
NUBPL, IQSEC2, SPRED1, SARS2, ULBP1, NMNAT1, ATP11B, S100A6, TNFRSF13C, TP53BP1, ZFP91, PI4K2B, SLC8B1, GABRE, SRPX2, FBXO5, STAMBPL1, DDX59, PRKG2, USP49, UNKL, UBE2Q1, GTF3C4, FCER1A, THAP3,
CDC42BPB, RASSF6, CRYZL1, FCF1, PYDC1, UNC79, ABHD4, OPHN1, TMEM175, ITFG2, ANTXRL, GLT8D2, MXI1, EML3, CIMIP6, DIP2C, ZNF707, HMOX2, CSHL1, GTF2H3, KRT7, CHRNE, TOP2B, GASK1B, OR10K2,
GALNT8, ABCG8, GPR85, ADM, SETBP1, PTRH1, PGM3, IRF2BPL, NUP205, NOSTRIN, COL4A2, GPC2, CNOT1, SPICE1, NTM, ANKH, EML6, ORAI1, NR6A1, MYEOV, AHCTF1, CALR, S1PR5, KAAG1, TBC1D2,
TVP23C, HSF2BP, SDC2, PIGZ, SDE2, PRMT7, EFHD1, TOPAZ1, LRRFIP2, INSL3, OCSTAMP, GPR150, BARHL1, KLF10, TBX4, PIK3R2, SLC25A39, LTBP1, LKAAEAR1, H2AC4, JADE2, ZNF385A, BIN1, KCNA3, KBTBD2,
IFNA1, EPO, CLDN20, ERN2, QKI, PCSK2, ZDHHC4, NOP56, SLC30A6, TRAJ44, CDYL, C1QTNF3-AMACR, PABPC1L, HES4, IFITM2, PLOD3, BOD1L1, VPS28, TAP2, PRSS21, DUSP14, RFTN2, ACOT11, SRSF3, CPB2,
YWHAZ, GNG4, CEND1, RBM8A, SKIC8, NARS2, GNB4, ENDOD1, HES7, TTC21B, ATP2A3, CAV2, TYRO3, SLC26A11, GSTM2, CTSK, NIPSNAP3A, DGKA, FSCN3, SDR42E1, LEFTY2, AK8, NINJ1, CFAP92, OTUD1,
CASP10, HEY2, NEURL1, CXCR6, HMGXB4, EPS8L2, TIPE1, MIEF1, DHX16, HIRIP3, SLC67A1, CD79A, VMA22, SMKR1, TMEM205, DNAAF9, GPAT3, SPINDOC, OLIG2, SPINK1, ETV2, UGT8, BAMBI, NUP98, AQP7,
AHR, NSG2, PGBD4, THYN1, RDH5, PDE1A, ERO1A, MAFG, EMC8, LYPLA1, ZNF138, DUS4L, ZNF768, PRDX2, WWP1, CORO2A, ATMIN, ATP6AP1, HROB, PIGX, DYNLT3, NPY1R, ZDHHC20, GRPEL1, DLX1,
PHF6, MORN2, SYT7, CDC37, ZNF132, PPFIBP2, H2AC25, ADGRL1, H2AZ1, CASC3, CALCR, SYT15, TM2D1, SMAGP, CNPY2, ZBTB4, GPNMB, CACNB1, TRBV29-1, HLA-DQB2, DBNL, PRKAB2, TUBGCP3, LCE1A, ADAMTSL4,
ZBED3, CHP1, RNF186, DCXR, MYO1G, TSGA13, TREML4, POP4, ESPL1, MMAB, ZNF345, C1orf52, MANF, C19orf44, NME2, NRIP2, MR1, HSD17B8, EPB41L2, NQO1, KIF3A, GLT8D1, ACTMAP, DOCK10, KLHL11,
NPR1, GET4, PIWIL2, ELOF1, GABRA3, DUSP23, DUSP13B, UBE2D2, MYL6B, CD6, MYO1D, LYPD5, MEN1, OXR1, UPK3BL1, EGR3, FIS1, HTR1B, ENAM, UBFD1, FUT5, ANKRD13C, MMUT, SNRPB2, RHOA,
MDS2, FOXP2, CHCHD3, HDAC9, MYOZ1, FOXD3, RECQL5, TBR1, RPRD1B, USP34, CEP128, C1QL3, TBC1D10C, SPTBN5, C2orf68, IL10RA, C5orf47, STK4, TMEM52, MT-ND3, GRM8, MCTP1, ATP9B, ETF1, IPMK,
MT-ND6, CAPN5, SLC18B1, OR6S1, TESMIN, RAET1L, RFX8, SH3BP4, KEAP1, SPG11, RBPMS2, NEK3, HMGN5, ALDH16A1, INKA1, KTN1, SMURF2, OR4D5, TGFB1I1, NDUFB2, VGF, SLC13A3, CETN1, SHROOM1, NPFFR2,
TMPRSS13, MGST1, USP12, ZNF195, KRTAP10-4, IQCK, CD38, ECHDC3, TP53I13, RPS14, EOLA2, TRAJ19, GPR68, ACP3, NPC1, STK35, HSPBP1, CEP350, EXOSC1, MRPL2, ZNF711, TASOR2, ZNF211, RNGTT, LTAP1,
ZBTB47, RAD17, CLN3, KCTD3, DMD, OSBP, KMT2B, MYOZ2, MIMS1, DCUN1D2, MXD1, MTLN, CLCA1, ACTR6, THBS1, MRPL38, CBLB, MGLL, C5orf58, EARS2, ABLIM2, KAT7, OLFML2B, NEUROD1, CAMSAP1,
RNF222, SLC39A5, AZI2, RAD23B, XDH, SPRY3, FXYD3, BTG4, RPS6KC1, SUPT7L, RASSF10, CSRNP1, MRPL37, TGM2, URGCP, RPL37A, BIRC7, ADH1B, ZNF236, RIN2, TMEM161A, ABRACL, FBN3, RBL1, SEMA4D,
NAB1, PLEKHG1, KIF22, INAFM2, PGLS, LRRC25, ZFP57, LIX1, MEF2A, F8, KLF14, IGLV3-9, PALD1, XKR5, TUSC1, TP53RK, SNW1, STX8, FGFBP1, RPL26L1, GPR108, TCN2, ZSWIM1, HBS1L, DNAJC6,
UBXN6, CTNNA3, DOP1B, PLD6, SYCP3, ST3GAL4, SOX30, MTUS1, SEPTIN6, BLOC1S5-TXNDC5, NAA60, SDHAF2, TIAM2, UQCR10, MARCHF3, ZCRB1, OCC1, UBE2C, ATP6V1D, IFT81, SOWAHD, COBL, KRT18, ATP10B, SUPT4H1,
FLNA, VCAN, BEND3, CHID1, RELA, NF2, PAPSS1, RB1, ALG10B, SKA3, PPP2R2C, NDUFA12, APH1B, NSFL1C, BABAM2, RRAGB, BCKDK, MRGPRX2, SCYL3, RARRES2, TIMM44, PDIA3, NFIA, DEXI, PDCD4,
NTS, CADPS, SMIM1, CIROP, CIAO2B, CYP2A6, TTC28, LBX1, NCLN, DNAJC9, BCAP31, OR51L1, TMEM269, CEACAM20, PSMC3IP, GABRA2, OR51E2, ZNF395, PPAN, BMP2K, PDE4B, FDXR, ULK3, TFEC, RCSD1,
ZNF714, FAIM2, AP1B1, APOBR, CFAP99, FAM237A, AUNIP, TRAM2, ARPC4, TMEM232, PMEL, UNC50, GADD45A, SAMSN1, CACNA2D4, SNX5, CIAO3, VAV2, CD180, PRRC2A, NCR2, FAM234B, ADORA2B, PRPS2, SYNM,
FBXL20, CFAP298-TCP10L, MARCHF11, NEIL1, PLAC8, BECN1, FBLN1, SLC22A16, GALNT14, BCL2L13, GRB7, POLR2I, MUC19, CSF2RB, METTL3, ABCB7, MORF4L1, RPS27, TRIM16, OR11H6, FAF2, RNPS1, IMMT, DERL1, RFWD3,
AIRIM, SCAF1, MGAT3, CNNM2, HASPIN, SPOCK3, FAM227B, KCNA2, CTC1, ABCC12, UBR3, RIOK1, DAD1, NCOA6, ZFAT, TRAPPC11, INTS7, HSDL2, TRAJ48, BRD8, RBP7, CFAP43, GNB2, SLC14A1, ANKRA2,
VAMP5, RSPH14, ITM2A, KLHL26, MRPS10, DRAM1, WDR47, SARM1, ZNF318, HMGCLL1, URB2, EPB41L5, RNASEL, PRF1, SCGB3A2, KLF6, CEP78, TOMM34, APBB2, LINC03042, CAMKK2, KAT2A, KIF4A, RAB22A, ADAMTSL3,
NUCLEOLIN, MPP7, TLCD3A, TRIM25, KRTAP10-6, PTPRO, PLEK, SYCP2, TDRD10, TPD52L1, FBXL6, BID, CNST, SNX1, SNTB2, GDPGP1, POLR2F, SFTA2, LIMK2, SLC66A1, SGSM3, RPP25L, NGDN, SEC24D, MEX3D,
CHST12, ACTL6B, EGLN1, DNAJA1, TRAJ26, VTI1B, TREX1, LCN10, FPR3, PLCH1, FFAR2, TRMT2B, P3H4, SLC36A1, CYTH4, MAP2K2, SERPINB1, SLC35D4, DVL2, SMPD3, RPL37, PEX11A, FYTTD1, FAM120A, ZNF704,
CCDC122, ALS2CL, AEBP1, ZNF451, SLC71A2, TWIST2, ZNF496, THADA, GOLT1A, EXOSC2, EIF3F, TAOK2, SEC16B, KHDC1, PHF11, FAM151B, EPHX4, SMAD9, CFAP144, ST3GAL6, EMILIN1, RABL6, CD163L1, TMEM229B, PGAP2,
RAPH1, B4GAT1, ECD, RASGEF1B, ACADM, PSMD4, UBE2V1, SH3RF3, PTBP1, DCDC2, TSPYL1, NCDN, CNTNAP1, ANP32A, POU3F3, ADAMTS6, PROX2, MTERF4, ANO8, DEPDC1, IHO1, OR51Q1, VWCE, CDH20, CFAP20DC,
DHFR2, KCNQ1, TBL3, FKBP14, TMEM163, MYLIP, GNG8, GPS2, SLC66A3, INSL6, L3MBTL4, FABP3, TMEM82, PCNX3, ZKSCAN5, C3orf52, CRNN, LRIG3, MST1R, DNAH10, SRI, EFR3A, FGG, PAPOLB, CHORDC1,
SF1, ZNF14, CSNK1E, PRPF3, EIF6, ZNF683, SDHA, CDCA3, LIG3, TBX15, ZNF730, TXNDC12, DEGS2, ARID4A, TBL1Y, GPR161, MYO18A, MT2A, SPATA31G1, HS3ST6, ACTL10, CATSPERD, NEFH, IGLV1-40, DKC1,
UCHL5, ZIC2, SULT1C2, ZZEF1, PACRGL, TRIM8, PDLIM4, DSCAM, NOTCH3, CD164L2, FOXN4, MYO1C, RTCB, PRMT2, LAYN, DLG1, THRA, IFRD1, MYO7A, MSRB1, JUND, CRH, MAFA, ESX1, GARIN3,
BIRC5, HUS1B, ZMYND19, ERI3, LRFN2, NYX, C19orf25, FAM9C, KLK1, ZNF600, TTLL9, LCN6, MIGA2, SEC11C, RNF144B, STON1, CTSZ, RAD54L, SH3BP5, ATL3, RBM34, NIBAN2, FAAP24, IKBKE, MAP6D1,
SHARPIN, NXF3, ZFP36, ABCA4, BTBD6, MAX, SLC47A1, TRMT61B, ZSWIM2, SEPTIN4, POPDC1, CC2D2B, TMEM140, SIAH2, MT-ND1, ZNF568, ANKRD36B, MRPL33, MEST, FYRD1, EBF3, PRMT3, ARL11, PACS2, PTGER4,
CIRBP, ZMAT4, MTARC2, LRFN4, TRIM42, STARD3, STC2, DYNC1LI1, CCDC81, PRUNE1, FTH1, CFAP276, CCDC167, POLD2, RWDD1, SPHK2, CNOT10, SLC1A5, MAPK8IP3, TOPORS, DCAF8, SNX29, ZNF766, LY6E, COX7A2L,
ZNHIT2, POSTN, CCDC121, CORO7, ARL4C, C6orf141, CAD, SLC5A6, SMG1, C20orf96, PLK1, LPGAT1, ZNG1A, CDC42EP2, MOSPD2, MZT1, ASB3, ADRA1B, DPP3, SEMA4F, SLFNL1, TAGAP, AAAS, ANXA13, XKR7,
HNRNPU, TPRA1, RASSF7, RAB5IF, LUC7L3, ODAD1, BNIP1, CNTLN, SPATA22, RUBCN, PDRG1, OR4F6, OR10V1, SATB2, TMED3, PEX13, GDPD1, PORCN, NUDT14, ZSCAN25, RTP2, SHPRH, TRBV7-6, ZBTB10, RAB5A,
LBH, BSX, POU2F2, ERCC8, TMEM45A, SPI1, ZIC3, GPR153, CCDC82, EMC1, GFM1, LCE3A, C22orf15, FCGR1A, DAXX, GALNS, TSPAN19, PXDN, APOA2, NDUFAF3, PER2, ROBO4, PQBP1, FAM3D, SLC2A1,
ZNF587B, SLC2A14, FCHO1, HEATR3, CCDC93, UBL7, MEIOC, RPL36, HERPUD1, RBMS3, L3MBTL3, CORO2B, FCRLA, CSF3R, VSIG4, VCF1, HSPA1A, SNPH, HTR2A, EXOC3L2, TDRD12, SLC39A1, SERPINB9, SYNPO2L, MINDY2,
FAM81A, C6orf163, ADAMTS10, SRGAP1, TTC23L, ZDHHC24, CCDC117, REXO2, OR3A1, RAD54L2, RLIG1, ARHGAP44, CDK5RAP1, FASTKD5, EXOSC9, PRPF38B, SACK1A, BAZ1B, FOXC1, OVOL2, KRI1, RRS1, FAT2, ERICH3, CA7,
UBN2, TAF1C, CLDN16, COL27A1, ZNF813, PRAF2, IRF7, IQCF2, PPP1R11, LEPROT, ATP1A4, ZNF576, ZNG1E, AJUBA, CELF4, STN1, FASTKD4, PTGER3, SLC2A9, NDRG3, S100A13, CAPNS2, RREB1, FAM162A, HPS5,
RNF114, ERC1, NFKBIE, UQCC2, MYZAP, NUCB2, FRMD6, DUSP7, SLC12A9, AGRN, INTS9, ARHGAP15, ACVR1C, GDAP2, WBP1L, ATF2, MTHFR, STRIP2, RAB13, PAWR, ATP5MJ, ZNF821, UTP20, FKBP3, IPO7,
ITK, OSBPL9, ZNF506, TOMM22, MIOX, ATL2, NT5M, CPT1C, HDGFL2, POU4F2, TRAJ52, SELENOK, SP7, GPR162, OLFML2A, PAK5, PSD3, IER5L, SLC24A2, KIF21A, GTPBP10, FER, ENO1, LAMTOR1, HDAC4,
GABPB2, CLCNKB, BORCS8, OR2T34, CSTF2T, DYTN, MMGT1, LAMA5, TTC4, DSEL, CCL20, KCNJ4, PARP3, MAMSTR, KCTD8, PSPC1, ZP1, MRPS34, SCAMP4, TMED10, FANCM, RAPGEF6, ZFYVE1, CASP9, ZNF708,
ASTL, MRPL36, CPT1A, ITPKB, KCNJ11, GGNBP2, TRIM63, MLX, KCTD11, IRX4, OR4C11, LSM14B, TMEM200B, LBX2, RANGAP1, NELFE, GIMAP2, CDK11A, SPRYD4, TMEM260, PIK3CG, PTK2, SH3PXD2B, FBXO7, ADHFE1,
SLC37A1, IRGC, TBPL1, SEMA3A, PRMT6, MTHFD1, STK39, TCP11, DIS3L, SPRING, INTS5, AZIN2, RAC2, SLC35A4, WDR36, SLC9A2, LAMP3, CSF2, UBE2U, ARHGEF28, RPS19BP1, NAA30, TIA1, HMMR, SMARCA4,
COG2, HYPK, SLC22A4, YJEFN3, KCP, ITGAM, SEM1, LGI3, FAM237B, TESK2, CD1B, LYNX1, BMPER, HPN, DDX24, FCSK, THRB, SCRG1, COCH, PRRG1, PANK4, NAGA, PDE9A, TMEM71, ZCCHC2,
CD68, PTTG1, DAAM1, MYADM, AARSD1, SCGB2A2, NCKIPSD, TRBC1, DDX47, LEFTY1, TPM1, OR11A1, PDE1B, ICA1, FTL, IGF2BP2, UBA52, ADGRE1, C10orf143, SLC7A9, DHX36, AHSA2P, EXOSC5, PLSCR2, MCOLN3,
KRT81, OR4D10, CASKIN2, CD82, H3C15, PAH, SLC1A6, TSPAN17, FLVCR1, FCAMR, PMEPA1, ATP6V1F, MTA1, ESYT3, FGF2, BLOC1S5, HSPB6, MED20, PTOV1, H2BC21, RAD54B, MARCHF4, LRCH1, TMEM125, EDNRB,
TRAV8-2, RGS16, PLD4, CPAMD8, SLC35F3, ZNG1B, QNG1, DDB2, ZFP3, NAPB, DHH, NPTX2, HTRA2, LY6G6C, CCDC102B, GBA2, MATCAP1, CEACAM1, SNTG2, SLC25A43, BCAN, CUX2, ABCB5, ERBB4, KRTAP20-3,
KIF14, ANG, CD207, KPNA1, SCYL1, DSC1, ALG10, EGFL8, MUC4, MCUR1, MON1A, PEAR1, LARP4, TEF, SLC16A2, SRSF1, UBA3, SNRNP27, PCARE, SLBP, TSNAX, GJC1, COTL1, SMAD1, MTMR3,
CSNK2A3, SNRPD2, MED8, UGCG, CEACAM19, MCM7, SETD2, OR10G2, KIF18B, MBD4, POLG, IP6K1, SLC17A4, IGHV3-21, SFXN3, PHRF1, NCOA5, ZNF430, TBC1D23, PDE12, SBNO2, SLC25A27, OSGIN1, ZNF594, RNASE10,
SCYGR4, PIGB, LRRC69, ZFTA, RRBP1, RAB35, EEF1D, TIGD3, TRBV6-1, TOP3A, OCEL1, LUC7L, PIGU, TMEM203, MAP4K5, RPL22L1, MBTPS2, NDUFAF6, MTRF1L, CPSF3, DCLRE1C, RAB18, ACSBG2, SORBS2, GTSF1,
GSS, SRSF7, KIN, GCK, LHX4, PALS1, ANKRD54, NUAK1, ZNF709, RHBDD1, VPS13D, BAZ1A, NPY5R, DNAJC4, PWWP3A, GTF2I, TNFSF13B, TSR1, BRWD1, COXFA4, HCFC1R1, GTPBP8, KIFBP, NFKBID, GPALPP1,
MCCC2, CRIP1, CBARP, MED9, BEND4, SNX19, PCM1, RUMY1, CASTOR2, RHOB, GFRA1, TCIM, TMEM233, UBE2M, RELN, BPIFC, NANOS3, SCAMP1, ATP2C2, ELFN2, MRPS17, SLC7A10, WDR49, EBF4, METTL22,
IVL, PRPF4, TAF7, GNAT3, NAA40, NOP14, FAM107B, CRADD, HYAL2, CCR10, LYSMD4, ABCA13, EXOC3L1, BATF3, PEA15, VPREB1, NKG7, PRSS23, SRMS, ZNFX1, CCDC85B, CHST10, CHMP4A, RBFOX1, TRGV1,
IGKJ2, NLE1, KCNJ15, CCDC32, ZNF610, MRGBP, COPRS, METTL1, USP2, CAMK2D, SMC5, CRYAB, RPL6, NKAP, IFTAP, TSTD3P, NRG4, IFNLR1, SHISAL1, POFUT4, MCIDAS, SUPT6H, STYX, MAP3K13, TPR,
RAB3IP, WLS, HERC5, PCDHGB4, ZNRD2, REEP2, C9, CCHCR1, PIP, APMAP, PI16, RTEL1-TNFRSF6B, MTERF3, B3GNT2, COPB1, CSMD3, GGACT, RILP, VDR, ALK, ATP2A2, NEUROG1, NUFIP1, ARB2A, NOMO2,
IFITM5, ZNF697, ARHGAP20, OR2H1, KLK6, EXOC7, FPR1, ZNF543, STK32B, MAF1, PIAS2, KIAA1958, WAPL, NUBP1, C17orf75, ELP5, DAZAP1, DNAJC15, RAB6B, TFIP11, TMEM114, PUS7, ECHS1, SLC25A37, HEATR5B,
MAGEF1, TUSC2, ITGA6, TRIB3, MRC2, BTN2A1, USP20, PITPNA, PLPBP, FAM120C, CRTC1, CHRDL2, ZNF274, SEPTIN9, PRKCQ, ZP3, UNC5A, RANBP10, JDP2, DYNAP, SIGLEC6, HMGXB3, TMEM87B, LRIT3, ZNF444,
OR56A5, DKK2, MED29, KPNA5, RAD51AP2, ST7L, RUFY4, MESP1, AGBL3, NDRG2, EGR1, CCL15-CCL14, APP, FASTK, RS1, EIF4E3, ARHGAP11B, CWC27, FBXW9, ASGR1, KCNH3, GOLGA4, USP36, MLIP, SEPSECS,
ARHGAP28, MRPL13, DROSHA, TENT5B, TMEM129, DEPDC7, IZUMO2, LRP6, TP53INP1, LARS2, TFAM, PCDHA3, EFHD2, JHY, CDK5RAP3, CPEB2, APLN, ASH1L, PRDM6, CAVIN2, RBM48, SUGCT, FITM1, EOMES, TCN1,
VWA1, MSLNL, ELF1, CEP20, APLNR, RSRC1, ARFGEF1, PRKAR2B, TAF5, PKD2, MT-CO1, MYO5A, SESTD1, REM1, CRTC2, ELOA, GEMIN8, PRDM15, FRMD5, FOCAD, SHKBP1, TMEM121B, CTDSP2, MMADHC, HACD1,
C11orf96, RPS17, MT-ND2, CAMK4, ADAMTS12, IGHV2-5, USP28, GDF11, KCNG2, UQCC3, CDK19, MAPK1, ERBB2, ZNF214, CDK2, ARFRP1, NISCH, LAMA1, TRAJ39, VCP, HOXC12, EMC9, MCM3, MRPL35, TTC22,
TRIM7, ZNF135, SF3B2, TTLL4, FGD2, SRRM3, FSTL3, TOR1AIP2, PTMS, TPM3, RECQL, NMUR1, SLFN12L, GCNT3, NOX4, ZZZ3, TRIM39, STRADB, RMP64, UBXN8, ECT2L, SETD3, PSMC3, COL4A5, CYTH1,
NTF3, MARCHF8, ACAT2, PGPEP1L, SLC1A1, PKD1L3, GAPDH, MEX3B, TESK1, PRCC, LINC02694, ABCD3, FAM217B, SLC25A3, ZNF414, TTC7A, L3HYPDH, VPS13A, HSPE1-MOB4, RABEP1, FAM221A, GPR61, GEMIN6, DPF1, DLX3,
ADORA2A, RHD, SPA17, SCN3B, AKAP8L, KDM5D, VMAC, PRSS12, NLRP1, SIGLEC8, ABTB3, E4F1, PER1, DHRS7B, AGER, KLHDC8B, LRRC32, PRKAG1, PNPLA2, PTGES2, ANPEP, GTF2A1, TTBK1, DYNC2I2, NUP85,
ADCY5, UBE3D, MOB4, RNF215, CARINH, POFUT3, CASD1, MAP7, ANKRD22, MYORG, CXCL2, TJP1, SETD4, TLCD3B, NAE1, FAM221B, CDK8, PARD6B, KLHL4, ZNF335, PFKL, JADE1, ZBTB37, ZNF841, KCNRG,
CD28, ALS2, WDR74, TIMM8B, STAG1, ZNF44, PTP4A1, PAPLN, PIK3R1, PPIL4, CATSPERG, ATP8B3, TNIP1, GPSM1, USH1C, ETNPPL, PEG10, SYF2, NFIL3, TEX15, FRS3, TRABD2B, FAM204A, DUT, KLHL42,
UBTD1, HEXIM2, RBM47, MYO15B, PLAA, ARAP2, COL20A1, DELE1, MACF1, N4BP2L2, CCDC13, ZNF777, TNP2, AGAP2, HDHD5, UBE2T, RAB28, NKPD1, ZNF474, RGL4, RPL12, KANK3, BMS1, TRIM68, PPP1R3B,
PLET1, OR51G2, KCTD19, METTL24, ALPG, SLC49A3, AFG2B, LATS1, PLPP4, USP48, IGFBP6, PPP1R37, GNA11, HOXB3, STAR, RPH3AL, ERLN, SCEL, MICAL3, GIPC1, WNK4, PFN2, CYB5B, MMS19, DEUP1,
ARMC7, MAPKAP1, YWHAB, TTC3, ADPRH, NSUN4, UGGT1, RPEL1, GAPDHS, HHIPL2, PRR30, ZC3H4, GNPAT, HSP90B1, ZBTB49, ADRB1, RNF213, FANCL, GPS1, SLK, PDE3B, LHFPL1, REX1BD, FNDC11, KISS1R,
HDX, LGALS3BP, SHISAL2A, TATDN2, EMP3, OR8B4, PDLIM2, DSCAML1, CAP1, CHEK2, PCF11, GRP, TEX38, OR7A10, CR1L, CTBS, ADSS1, ATG2B, ITGA7, PSMB5, MKX, PHC3, TRIM44, NUDT22, MTPAP,
TMEM248, TM4SF1, CTXN1, MEGF8, NUP58, NDUFAB1, DNAJC5, EIF4A1, MYO19, CREB3, INSIG2, DCST2, CYP4F3, DEFB1, WDR91, EXTL2, F2RL2, LMNA, MAGEH1, ITPRIP, NFATC3, NOL4, RAB26, ARFGAP3, MKRN1,
SPRY2, GARIN5A, PDCD2, HELB, SRP19, CXorf65, NDUFB8, RPTOR, CYBB, NPBWR1, ARL4D, PLEK2, SELENOF, IKBKG, CD300C, UXT, ITGAV, MTURN, RILPL1, MBLAC1, MMP25, CRABP2, CCDC80, ELMOD1, MAP4K3,
EIF2AK1, IL1RN, CANX, JAKMIP1, PRC1, IFIT2, GNAZ, CCR7, SLC7A1, C1orf53, DYNLT2B, TMX4, KCNA5, ZNF837, ATP5MF, TRUB1, GNA13, RAB11FIP1, MAPK10, ZFHX3, ABHD17A, LAX1, PSMC5, PPIL1, TP53I11,
PRRG2, SLC38A10, GDF6, UBR1, ARRDC4, MMP16, COX7B, NPTN, PDZD8, SEC24A, ADAM29, BTC, CLK3, FBXO3, TRIM65, CFAP119, FAM234A, TSR2, BORA, KCNJ10, VPS9D1, CCDC47, ANAPC16, TSPO, EML1,
SYS1-DBNDD2, SH2D5, H1-2, COPS8, SARNP, MMEL1, ARHGAP23, TMEM267, TP63, GNE, NEDD4, TGOLN2, CXADR, CDC42SE1, COMMD5, SPMIP6, ANO2, PABIR1, CMTM4, RPRM, MTDH, NKAPL, NR5A2, TP53BP2, OR1S2,
MIPEP, LMAN1L, ZNF155, DHRS9, ACY1, NDUFA2, EFCAB5, XPR1, TNPO2, SLC17A3, TMEM219, IFT38, OLAH, SMAD2, PCSK1, MFSD11, N4BP2L1, CNTD1, IL3RA, SCPEP1, ZMYM2, FAM135A, ZNF260, RND2, ARMC2,
CRTAC1, PRELID3B, XKRX, GLOD4, GPM6B, GIPC2, C21orf58, ZNF669, CENPBD1P, TBL2, MTFMT, PCNA, ARG2, GTF3C3, MEOX2, TMEM43, CEP162, PTPRT, RANBP9, METTL4, DHFR, RCE1, MRPS15, DYRK4, RBM17,
G6PC3, PGLYRP4, SVOP, RCC2, ZNF888, H1-5, AKAP3, DNAJA2, OR9A4, DHX35, PMAIP1, LENEP, CLEC2L, SRP14, SGCB, CARF, ATP1B3, CSTF1, GRHL3, CPSF4, AGMAT, LGALS8, ANXA6, ARRB1, SCO1,
LAD1, YTHDF1, TMEM275, NVL, PVR, SP1, ZNF268, MCOLN2, EFNB2, TBL1XR1, UNC13D, NUDT17, CDC14A, DRGX, PGAM5, ERGIC2, TMEM147, GLRA3, MRTO4, CPO, CIMAP1B, ASAH1, SIT1, LAMP2, SLC16A13,
PPM1L, RPS23, TMCO5A, LARS1, TIMM17B, DRAM2, XPO1, HELZ2, PRPF6, DNM3, PGM2, CHMP5, ITM2C, MSTN, AP4E1, TDO2, CARMIL2, KLHDC1, OLFML1, GTF3C2, SLC12A7, ASXL3, MFHAS1, POPDC3, INO80C,
LCLAT1, VSTM4, ALDH7A1, UBQLN2, STX7, AAMDC, USP42, MPPE1, PIGV, EPX, PHF20, GPT, AUH, ANKFY1, COPS7B, PTEN, MAGIX, CAPZA2, NDST1, ARHGEF40, YKT6, BRF1, VEZT, PLEKHA2, CFAP68,
TRDJ3, CD177, HEMK1, VAX2, DNMT1, FBXW4, TRGJP, POP1, OR4D11, ZC3HAV1, GORAB, RPL3, SPP1, KLRC2, RHOBTB2, AGO4, DAB1, ACTC1, LGMN, ARL2-SNX15, TRBV7-3, MKRN2, LRRC59, DGCR6L, BNIPL,
OR52K2, CCL4, RBM15B, BTBD2, FUT7, ZNF229, ADCYAP1, ARL1, ANKRD52, NUDT3, HSP90AB1, SAMD11, KCNN4, GSC, OR51A7, CHRM4, SLC39A7, RAB21, RPS27L, SLC16A3, PTGFRN, MRPL22, TMEM72, METTL17, DHX38,
KLK5, STAC, SCML2, CALB2, P2RY14, RAC1, CCNI2, BIRC3, CASQ2, SMPDL3A, GRXCR1, SRPRA, IKZF1, ZNF33B, KATNIP, WDR27, APOBEC3G, LGALS9B, ZNF346, LRP2, C5orf52, UGT3A1, POMK, RGS7BP, SLC43A3,
MPP4, CXCL5, FBXO21, FABP12, MOGAT1, CHKB, OAT, ATP5MC3, SOX5, VSIG10L, DPF2, IGFBP5, SEC61A1, HTR5A, LANCL1, KDM3B, KATNB1, PDSS1, OR1B1, DESI2, KCNJ6, TARBP1, UBL5, ESCO1, NAP1L5,
ARRDC3, PNMT, RFNG, FBLN2, INTS12, ZNF668, KLK4, CDCA4, MT-ND5, TMEM164, GMFG, SFMBT1, GNL3L, C5orf24, SYCP1, STAB2, GGCT, TTI1, CNGA3, JUP, SLC8A1, PPAT, NLK, CLMN, RTKN,
DPM2, FMO1, ZNF561, TAB2, RAD18, ZNF282, ATP6V0D2, NBPF9, THBS2, MYH7B, IPO9, TTYH1, TRIM2, DTYMK, FCHSD1, ILKAP, ERAS, MEX3C, SERPINF2, RYR3, RCC1L, GNG7, NOXRED1, TRAJ38, CPLX1,
UGT1A5, RHBDF2, RBL2, CAPS2, VWA5B2, ZBP1, TMPO, ACSS3, TMEM218, PXDC1, GJB1, SLC35A5, QRFP, RAB6A, CNPY1, MED16, DNAAF2, SPIRE2, XPNPEP3, RPS3A, PXN, MIA2, VWC2L, CDC20, BBIP1,
ZNF416, CACNA1G, THUMPD1, SPATC1, DDIT3, PCDHGA3, CCR8, COLGALT2, IRAK2, CDH23, CRLF2, CRLS1, PDCD7, HIGD1A, KRT74, DGUOK, AQP1, C1S, ZC3H18, MMP19, TAOK1, DNM1L, AKAP10, RPL17, PAXIP1,
RHOG, TTYH3, TREML2, ZNF510, PSME4, INO80B-WBP1, CDCP1, GNAI2, ABCC11, CHD6, TRO, POLR2J3, SLC39A4, RICTOR, TAGLN2, BTN1A1, CNBD1, CALCB, KHDRBS2, IP6K2, CD83, HS1BP3, FBXL22, SYAP1, ARF5,
ASAP2, GUCY2D, TNNC2, DDX21, ZGPAT, LRRC63, IFT122, SMIM19, SNX27, ZCCHC14, ABCD2, ZSWIM3, C9orf40, XYLT1, SALL1, SLITRK4, FAM76B, SLC9A9, GPR137B, HMGN3, PRRX1, PRRC1, ADAM23, NR4A1, P2RX6,
IDS, SLC45A3, RAE1, MAGEB1, PLA2G4A, DENND11, RORA, DEDD, ANXA5, EMC2, SGCE, PEBP1, MACROH2A2, TSLIG3C, CEBPZ, GAREM1, COG1, PPP3R1, HCAR1, DDX46, CALM2, SLC71A3P, D2HGDH, SLC7A5, ABL1,
CNMD, SCAMP5, NOTCH4, PDYN, WDR38, PRR34, BTBD8, PIDD1, KDSR, ZNF85, ADCY10, CORIN, METTL21A, ZNF597, ITGAL, UTS2B, FER1L5, ZNF579, MUCL1, ZNF442, GPR143, PTH1R, FAM124B, N4BP1, TMEM185B,
AP1AR, TMEM229A, CCDC9B, NDFIP2, PDE8B, C11orf21, HPS4, ZRANB1, TIGD6, JPH3, GNB1L, BMP3, ATXN3, TMEM38A, RFX2, CTSV, PXDNL, NRXN2, PIP5KL1, SAE1, MAP2K7, GTF2E1, CTLA4, C1R, DYRK1B,
ARHGEF25, ZNF185, EOGT, TPD52L2, DCAF15, RUSF1, IQGAP3, TCF25, RNF4, GZMA, PFDN6, PARS2, GLIPR1L2, HOXB6, RNF227, CPNE7, CXCL9, SORBS3, FCGR3A, ZBTB41, DOCK8-AS1, ACADL, SMAD7, ROGDI, EDDM3B,
MSH3, USP15, GCSAM, LYPD2, FADS2, KITLG, SLC6A8, FOXRED1, CD93, COX8A, PCDHB10, WBP2NL, APOBEC3B, LRBA, FAM9B, SMUG1, GAB4, MAIP1, CHP2, CPEB3, NLRP3, SAA2, PPDPF, ASIC2, HSPA1B,
EIPR1, PKHD1, FBXO10, NUF2, NELL1, CENPB, SCUBE3, ESPNL, SPIC, RCL1, APOL4, LRRC8D, SCFD2, SPEG, TOP2A, PLXNB1, SPOCK1, BRINP2, BCAS3, CHPF2, THSD4, SRM, ZNF674, NAP1L1, PRR13,
ANO4, COA1, TAF4B, PRPF40B, VMA12, POGZ, ANKLE2, PKIG, AGMO, NAXE, ZNF771, MED23, CUBN, NWD1, TNFSF18, CLCN3, ATP2B4, TUBA4B, TDRP, NRDC, GPHA2, RWDD4, CCNI, CDH2, PLEKHJ1,
MRPL10, TMEM126A, ZNF784, TRAJ16, TBC1D9, TMOD1, WDR83OS, SORL1, WDR54, OR8J1, AP5M1, MEIOSIN, FAM180B, NEB, SUCNR1, PCMT1, CACNG3, GKN2, POC1A, NXN, IER2, EHD1, LMNTD2, EVI5L, ZNF140,
USP44, ZNF324B, RNF150, ARF3, C2orf42, GPR82, PSMC1, PRORP, MT-ATP8, AP1S3, NMU, INTS6, RSAD1, ALOX12B, MAP3K21, CD19, CPNE4, HEBP2, DNTTIP1, INTU, TRIM17, PKHD1L1, SAMD15, TLE5, GBP4,
CDYL2, HLA-DPB1, GALNT12, DIAPH3, ZBED6, SLC16A11, EIF4ENIF1, SELENOS, TTC9, RLF, B4GALT7, KLF3, SPNS1, SHMT2, RGS5, FIGNL1, NAXD, SAG, ANKRD10, IDH3B, ST6GALNAC4, PDE6C, FIG4, ZFP1, TTLL6,
C18orf21, APLF, TRAV26-1, USP40, NOVA2, ANGEL1, BMF, KCNN1, CHCT1, ATP5F1E, SERPINC1, NKX2-1, PABPN1, GNGT2, PHAF1, ASB7, TRDJ1, HTATIP2, RSRC2, SBK3, PSMB8, FGL2, TSPAN32, TRAPPC10, SCYL2,
DOCK5, KMT5A, POLR1A, ITPKA, EHD3, BAZ2B, ULBP2, ITPR2, FLT4, C6, CNKSR2, RUVBL2, TLK1, PNRC1, CATSPER1, CORO1C, SNAP47, SLC6A11, TMEM169, CEBPG, PDIK1L, SPRR2G, C9orf78, MED24, NACC2,
NRAS, LRSAM1, PEX16, RNASEK-C17orf49, ZNF311, SLC47A2, HCLS1, NELFB, FUBP1, DLGAP3, ZNF439, ZNF408, RNF182, LTA4H, UBA6, TRGJ1, DDX39B, MSANTD2, CXCL6, DNAH5, SGSM2, CYP4F8, PRELID3A, RPSA, SYCE1,
IMMP2L, EIF2S3, HECTD3, SSU72, UBE2L3, MRO, AP4S1, ZDHHC9, HPS6, TBXA2R, TCHP, SPATA24, VAC14, PPP1R21, CYB5R4, DOCK2, GLRB, CA2, TVP23B, IDI1, SUN2, ZNF524, PRXL2C, MDH2, PRDM1,
SMTNL2, ZNF169, CYBA, STAB1, OLFM1, ZNF804B, GRAMD1B, UCK2, OR9K2, NR2E1, CTSC, DACH1, KIAA0825, METTL18, RAB8A, OLFM2, STMN1, ZDHHC2, CCDC71, EVX2, RANBP3, SNN, CEACAM8, CYP46A1, KLC3,
CNOT8, SPPL3, ESR2, MS4A4A, FOXI3, LCK, ARRDC2, IFT74, BBS4, PGBD5, KRT77, DOK2, TLR3, OGFR, GPR34, MMP2, DNAJC13, CHRNB4, MFN2, JUNB, SP6, FANCD2, PEX1, LDHB, IQUB,
GRAMD4, WDR81, MIF4GD, PARP8, CDS2, ELL2, SLC44A1, TAFA5, PLXND1, SH3RF1, VAX1, HK2, CCL21, CTNNBIP1, LRRK1, CNBD2, ATP11C, H3C1, ARHGAP25, APOBEC3C, AFG1L, SMIM24, BTBD19, CLXN, YBEY,
ZC3H6, CYP4F22, ZSCAN9, MBL2, GRAP2, POU2AF3, RBMX2, SLC34A1, DDX31, TRIM27, TIMD4, C1QC, RPL17-C18orf32, RACGAP1, HNRNPUL2, TMEM35B, IGLV1-36, TMEM51, EXPH5, SLC18A2, TMC8, PILRA, ZNF649, SH3GL3, CSNK2A1,
UBC, ARHGEF26, CSTA, SLC25A36, PACRG, PHF3, CAB39, ASNSD1, VXN, TRIP11, PIK3R5, EVI2B, ABCE1, ELP4, OSBPL5, RMDN3, HEMGN, B3GLCT, IRF2, GDPD3, CLEC12A, ZNF670-ZNF695, G3BP1, E2F1, BPNT1,
RAVER1, IRAG1, PLEKHA5, DECR2, ZNF500, ARPC1A, USP9Y, FAM43B, TMEM245, DPYSL3, NFAT5, SERP2, SH3BP5L, DRG2, ELOVL3, MYDGF, CD300LG, NANOS1, AK6, ZBTB40, NCBP2L, CFL2, CCN5, TTC21A, OR4D9,
PLEKHB2, ZNF655, LOC101059915, TRPM8, RBKS, RBMS2, AP1M1, CD300A, PRICKLE2, ZBTB14, UNC119B, ACOT2, GDF5-AS1, ZC3H12C, INAVA, KDM2A, GATA1, ZNF266, ARHGDIB, ALKBH4, FBXO2, ASPRV1, TRAV36DV7, OR14A16, PRKCI,
RUNDC3B, FOXB1, P2RX1, NLRC5, UBLCP1, ETFB, ATP6V1G2-DDX39B, UAP1L1, TAGLN, SEPHS1, ODC1, KLK2, CABIN1, RPS21, NDST3, KCND3, ULK4, SCYGR1, TRGJP2, MTRFR, ESRRG, MDH1, ULK1, WIF1, FSIP1,
MYBPH, TATDN3, TM9SF3, PTPMT1, MASP2, PI15, USP47, SLC4A9, MRPS14, MCEE, NKX2-6, ELF2, HIPK2, TBC1D10A, VCAM1, SLC45A4, TRAJ13, REC8, HRAS, ZMAT5, SMG8, TRAV41, BCL11B, E2F3, TXNL4B,
SEL1L2, IGSF11, LYL1, ADGRE3, LSAMP, OPRM1, PNPLA5, PLA1A, SULF2, TIAL1, CRHR1, ZGLP1, VPS35, FBXO25, NCOR2, PIK3CB, LPAR6, PDCL2, SUMF1, PPP2R1A, ZNF653, RWDD2A, TYW2, EIF3A, TMEM266
